# Acad9

Organism: Mus musculus
Source: miEAA, NPInter mature

microRNAs (5):
- mmu-miR-7239-3p
- mmu-miR-331-3p
- mmu-miR-6395
- mmu-miR-328-3p
- mmu-miR-7220-3p
